Organism: Homo sapiens
Source: Harmonizome dataset HMDB Metabolites of Enzymes
Set type: metabolite
Association: protein-metabolite associations by manual literature curation
Measurement: association by literature curation

Genes (108):
RASGRP1, PRKCE, LIPE, PLCH2, CDC42BPB, PLCB4, DEF8, PLCB2, LIPG, LPL, LIPC, TRPC6, PLCB3, AWAT2, RASGRP2, PGS1, PRKD2, MOGAT3, DGKK, ARAF, PLCG1, CDC42BPG, DGKQ, TRPC3, PRKCG,
RAF1, TRPC7, RASGRP4, MYO9B, PLEKHM1, PRKCQ, SGMS1, PLCE1, DGKE, DGKH, ARHGAP45, CDS2, PCYT1A, PLEKHM3, PLCH1, UNC13A, DGKD, PLCD1, DAGLB, PITPNM1, BRAF, PRKCI, PRKCB, DGAT1, CDS1,
RAPGEF2, DAGLA, PNPLA4, PNLIPRP1, DGKI, SGMS2, PRKD3, CIT, PLCG2, PRKCD, PLCB1, UNC13C, PNLIPRP3, LIPF, PNLIP, CHPT1, GMIP, DGKA, PRKCZ, ARHGEF2, KSR2, PLPP2, PRKCA, PNPLA3, PLPP1,
DGAT2L6, DGKG, DGAT2, MOGAT2, GAL3ST1, SLC27A1, AWAT1, PLCD4, PRKCH, PLPP3, CDIPT, KSR1, RASSF1, UNC13B, DGKB, AGK, CDC42BPA, VAV3, ROCK1, TNS2, ARHGEF28, MOGAT1, PNLIPRP2, ROCK2, VAV2,
STAC3, ARHGAP29, PRKD1, PLCD3, PLCZ1, CEL, PNPLA2, AKAP13

Set: DG(15:0/0:0/20:4n3)
Link: http://www.hmdb.ca/metabolites/HMDB56005
